Organism: Caenorhabditis elegans
Source: WormEnrichr library Coexpression Predicted GO Biological Process 2018
Set type: genes predicted for the term from their co-expression with genes already linked to it

Genes (107):
- amx-1 (Lysine-specific histone demethylase 1B homolog)
- ani-1 (Anillin-like protein 1)
- apc-1 (Anaphase-promoting complex subunit 1)
- aph-1 (Gamma-secretase subunit aph-1)
- apr-1 (Adenomatous polyposis coli protein;Adenomatous polyposis coli protein-related protein 1)
- aspm-1 (Calponin-homology (CH) domain-containing protein)
- athp-2 (Bromodomain adjacent to zinc finger domain protein 1A)
- bmk-1 (Kinesin-like protein)
- cam-1 (Tyrosine-protein kinase receptor cam-1)
- capg-1 (Condensin complex subunit capg-1)
- capg-2 (CAP-G condensin subunit)
- catp-8 (putative manganese-transporting ATPase catp-8)
- cbp-1 (Protein cbp-1)
- cdh-4 (Cadherin-4)
- cdl-1 (Histone RNA hairpin-binding protein)
- ced-9 (Apoptosis regulator ced-9)
- cfp-1 (CXXC-type zinc finger protein 1)
- chd-3 (Chromodomain-helicase-DNA-binding protein 3 homolog)
- coh-1 (Rad21/Rec8-like protein C-terminal eukaryotic domain-containing protein;Rad21_Rec8 domain-containing protein)
- cpsf-3 (Cleavage and polyadenylation specificity factor subunit 3)
- crml-1 (CARMIL pleckstrin homology domain-containing protein)
- daf-15 (Raptor N-terminal CASPase-like domain-containing protein)
- dcap-2 (m7GpppN-mRNA hydrolase dcap-2)
- ddx-17 (RNA helicase)
- dpy-28 (Condensin complex subunit 1)
- dsh-2 (DiSHevelled related)
- efl-1 (E2F/DP family winged-helix DNA-binding domain-containing protein)
- egl-27 (Egg-laying defective protein 27;GATA-type domain-containing protein)
- emb-5 (Suppressor of Ty 6 homolog)
- ergo-1 (Piwi domain-containing protein;Piwi-like protein ergo-1)
- gcn-2 (Eukaryotic translation initiation factor 2-alpha kinase gcn-2)
- gfi-3 (Protein gfi-3)
- gon-4 (GON-4-like protein)
- hcf-1 (Host cell factor homolog hcf-1)
- hcp-6 (Condensin-2 complex subunit hcp-6)
- him-1 (Structural maintenance of chromosomes protein 1)
- him-17 (High Incidence of Males (increased X chromosome loss))
- hira-1 (Protein HIRA;Protein HIRA-like C-terminal domain-containing protein)
- hmp-2 (Armadillo/beta-catenin-like repeat protein;Beta-catenin-like protein hmp-2)
- hsr-9 (Protein hsr-9)
- icp-1 (Inner centromere protein ARK-binding domain-containing protein)
- imb-2 (Importin N-terminal domain-containing protein)
- isw-1 (Chromatin-remodeling complex ATPase chain isw-1)
- lag-1 (Suppressor of hairless protein homolog)
- lat-1 (Latrophilin-like protein 1)
- lem-3 (Ankyrin repeat and LEM domain-containing protein 1 homolog)
- let-363 (Target of rapamycin homolog)
- let-765 (Protein strawberry notch homolog)
- lex-1 (Tat-binding homolog 7)
- lin-13 (Zinc finger protein lin-13)
- lin-35 (Retinoblastoma-like protein homolog lin-35)
- mcd-1 (Modifier of cell death)
- mcm-10 (Protein MCM10 homolog)
- mcm-7 (DNA replication licensing factor MCM7)
- mel-28 (Protein mel-28)
- mep-1 (MOG interacting and ectopic P-granules protein 1)
- mes-4 (Histone-lysine N-methyltransferase mes-4)
- met-2 (Histone-lysine N-methyltransferase met-2)
- mtk-1 (Protein kinase domain-containing protein)
- nfi-1 (Nuclear factor I family protein)
- noca-1 (Non-centrosomal microtubule array protein 1)
- npp-10 (Nuclear pore complex protein Nup98)
- npp-21 (TPR_MLP1_2 domain-containing protein)
- npp-3 (Nuclear Pore complex Protein)
- npp-6 (NUP160 middle TPR domain-containing protein)
- pat-3 (Integrin beta pat-3)
- patr-1 (Protein PAT1 homolog 1)
- phf-10 (PHD finger protein 10;PHD-type domain-containing protein)
- pole-1 (DNA polymerase epsilon catalytic subunit)
- pqe-1 (Putative RNA exonuclease pqe-1)
- prp-8 (Pre-mRNA-splicing factor 8 homolog)
- rbr-2 (Lysine-specific demethylase rbr-2)
- rcq-5 (ATP-dependent DNA helicase)
- rgr-1 (Mediator of RNA polymerase II transcription subunit 14)
- rpa-1 (putative replication factor A 73 kDa subunit)
- sax-7 (Fibronectin type-III domain-containing protein;Neuroglian)
- sdc-1 (C2H2-type domain-containing protein;Zinc finger protein sdc-1)
- set-2 (Histone-lysine N-methyltransferase set-2)
- sftb-1 (Splicing factor 3B subunit 1 domain-containing protein)
- sin-3 (Paired amphipathic helix protein sin-3)
- smc-4 (Structural maintenance of chromosomes protein 4)
- soap-1 (HEAT repeat-containing protein 5B)
- spr-4 (Suppressor of presenilin protein 4)
- spt-16 (FACT complex subunit spt-16)
- spt-5 (Transcription elongation factor SPT5)
- sur-2 (Mediator of RNA polymerase II transcription subunit 23)
- swsn-2.2 (SWI/SNF chromatin-remodeling accessory subunit 2)
- T16G12.6 (Exportin-T)
- taf-1 (Bromo domain-containing protein;Transcription initiation factor TFIID subunit 1)
- tam-1 (RING-type domain-containing protein)
- teg-4 (Splicing factor 3B subunit 3)
- ten-1 (EGF-like domain-containing protein;Teneurin-1;Tox-GHH domain-containing protein)
- tftc-3 (TPR_REGION domain-containing protein)
- tim-1 (Protein timeless homolog)
- tlf-1 (TATA box-binding protein-like 1)
- tlk-1 (Protein kinase domain-containing protein;Serine/threonine-protein kinase tousled-like 1)
- top-2 (DNA topoisomerase 2 top-2)
- tra-2 (Sex-determining transformer protein 2)
- trr-1 (Transcription-associated protein 1)
- ubq-1 (Ubiquitin-related)
- ubr-5 (E3 ubiquitin-protein ligase UBR5)
- unc-40 (Netrin receptor unc-40)
- unc-71 (Disintegrin and metalloproteinase domain-containing protein unc-71)
- vab-1 (Ephrin receptor 1)
- vps-39 (CNH domain-containing protein;Vacuolar protein sorting-associated protein 39 homolog)
- xpo-1 (Exportin-1 C-terminal domain-containing protein;Importin N-terminal domain-containing protein)
- zen-4 (Kinesin-like protein)

Set: negative regulation of phagocytosis, engulfment (GO:0060101)
